Organism: Mus musculus
Source: miEAA, miRWalk GO mature

microRNAs (30):
mmu-miR-758-3p, mmu-miR-324-3p, mmu-miR-15a-5p, mmu-miR-30e-5p, mmu-miR-541-5p, mmu-miR-451a, mmu-miR-34b-5p, mmu-miR-223-3p, mmu-miR-297a-5p, mmu-miR-143-3p, mmu-miR-145a-5p, mmu-miR-124-3p, mmu-miR-24-3p, mmu-miR-155-5p, mmu-miR-17-5p, mmu-let-7b-5p, mmu-miR-19b-3p, mmu-miR-7b-5p, mmu-miR-1a-3p, mmu-miR-190a-5p, mmu-miR-340-5p, mmu-miR-425-5p, mmu-miR-301b-3p, mmu-miR-362-5p, mmu-miR-181a-5p,
mmu-miR-26a-5p, mmu-miR-9-5p, mmu-miR-136-5p, mmu-miR-206-3p, mmu-miR-149-5p

microRNA set: GO0017124 sh3 domain binding
